LAMA5 (Homo sapiens): relations recorded in curated interaction databases

LAMA5 interacts with ATF7IP (BIND/IntAct/HPRD) [PMID 15231748]; BCAM (IntAct/BioGRID/HPRD) [PMID 11133776, 12244066, 28514442, 33961781]; BCAN (BioGRID) [PMID 33961781]; BTBD10 (IntAct/HPRD) [PMID 16169070]; C1QB (BioGRID) [PMID 33961781]; C1QTNF7 (BioGRID) [PMID 33961781]; C1orf54 (BioGRID) [PMID 33961781]; CA6 (BioGRID) [PMID 33961781]; CBLN4 (BioGRID) [PMID 33961781]; CCL3 (BioGRID) [PMID 33961781]; CCL3L1 (BioGRID) [PMID 33961781]; CCL3L3 (BioGRID) [PMID 33961781]; CEACAM8 (BioGRID) [PMID 33961781]; CFC1 (BioGRID) [PMID 33961781]; CFTR (IntAct/BioGRID) [PMID 26618866]; COL7A1 (BIND/BioGRID/HPRD) [PMID 9245798, 15774758]; CRKL (IntAct/BioGRID) [PMID 18654987]; CRP (IntAct/BioGRID) [PMID 28514442, 33961781]; CST9L (BioGRID) [PMID 33961781]; CUL3 (BioGRID) [PMID 35563538]; DAG1 (IntAct/BioGRID/HPRD) [PMID 10207021, 30914516]; DEFA1 (IntAct/BioGRID) [PMID 28514442, 33961781]; DEFA1B (IntAct/BioGRID) [PMID 28514442, 33961781]; DKK3 (IntAct/BioGRID) [PMID 28514442, 33961781]; DNAJB9 (BioGRID) [PMID 33961781].
LAMA5 interacts with DNASE1L1 (BioGRID) [PMID 33961781]; DOT1L (BioGRID) [PMID 35850772]; E2F4 (BioGRID) [PMID 35253629]; EDDM3B (BioGRID) [PMID 33961781]; EDN3 (BioGRID) [PMID 33961781]; ELSPBP1 (BioGRID) [PMID 33961781]; EPHA7 (BioGRID) [PMID 33961781]; ESR1 (IntAct/BioGRID) [PMID 31527615]; ESR2 (BioGRID) [PMID 29509190]; EXOC1 (IntAct) [PMID 31413325]; EZH2 (BioGRID) [PMID 36517590]; FBLN2 (BioGRID/HPRD) [PMID 9006922]; FBLN5 (BioGRID) [PMID 33961781]; FBXO2 (BioGRID) [PMID 33961781]; FBXO6 (BioGRID) [PMID 22268729, 32409323]; FGF4 (BioGRID) [PMID 33961781]; GGH (BioGRID) [PMID 33961781]; GML (BioGRID) [PMID 33961781]; GPIHBP1 (BioGRID) [PMID 33961781]; HOXA1 (IntAct/BioGRID) [PMID 21653829]; IGFL3 (BioGRID) [PMID 33961781]; IGLL5 (BioGRID) [PMID 33961781]; IL5RA (BioGRID) [PMID 33961781]; INS (BioGRID) [PMID 33961781]; INSL5 (IntAct/BioGRID) [PMID 28514442].
LAMA5 interacts with ISLR (BioGRID) [PMID 33961781]; ITGA6 (HPRD) [PMID 10671376, 11733063]; ITGB4 (HPRD) [PMID 10671376, 11733063]; LAIR2 (BioGRID) [PMID 33961781]; LAMB1 (HPRD) [PMID 10671376]; LAMB2 (HPRD) [PMID 10671376]; LAMC1 (IntAct/BioGRID/HPRD) [PMID 10671376, 11133776, 25241761, 26344197]; LGALS1 (BioGRID) [PMID 33961781]; LLCFC1 (BioGRID) [PMID 33961781]; LRRTM4 (BioGRID) [PMID 33961781]; LY86 (BioGRID) [PMID 33961781]; MANEA (BioGRID) [PMID 33961781]; MEN1 (BioGRID) [PMID 35850772]; MEP1A (BioGRID/HPRD) [PMID 10620696]; MFAP4 (BioGRID) [PMID 33961781]; MFAP5 (BioGRID) [PMID 33961781]; MTDH (BioGRID) [PMID 22199357]; MUC7 (IntAct) [PMID 16203048]; MYOC (BioGRID/HPRD) [PMID 16289162]; NCR3 (BioGRID) [PMID 33961781]; NID2 (BioGRID) [PMID 33961781]; NUDCD1 (IntAct) [PMID 29021621]; OBSL1 (BioGRID) [PMID 31343991]; ODAPH (IntAct/BioGRID) [PMID 28514442]; OIT3 (BioGRID) [PMID 33961781].
LAMA5 interacts with OS9 (IntAct/BioGRID) [PMID 28514442, 33961781]; PDGFRA (BioGRID) [PMID 33961781]; PI15 (BioGRID) [PMID 33961781]; PLEC (IntAct/BioGRID) [PMID 30021884]; PRG2 (BioGRID) [PMID 33961781]; PTCH1 (BioGRID) [PMID 33961781]; PTPRK (IntAct/BioGRID) [PMID 26186194, 28514442, 33961781]; PYHIN1 (BioGRID) [PMID 28077445]; RIGI (BioGRID) [PMID 32513696]; RNASEH2A (IntAct/BioGRID) [PMID 26496610]; SCGB1C1 (BioGRID) [PMID 33961781]; SCGB2A2 (IntAct/BioGRID) [PMID 28514442, 33961781]; SDF2L1 (BioGRID) [PMID 33961781]; SIRPD (BioGRID) [PMID 33961781]; SLFN11 (BioGRID) [PMID 33536335]; SLURP1 (BioGRID) [PMID 33961781]; SMAD2 (BIND/IntAct/BioGRID/HPRD) [PMID 15231748]; SUSD4 (IntAct/BioGRID) [PMID 26186194, 28514442]; SV2A (HPRD) [PMID 10617638]; TAX1BP1 (BioGRID) [PMID 33545068]; TFAP2A (IntAct) [PMID 24835590]; TFAP2C (IntAct) [PMID 24835590]; TGOLN2 (BioGRID) [PMID 35696571]; TMEM106B (BioGRID) [PMID 33545068]; TMEM25 (IntAct/BioGRID) [PMID 26186194, 28514442].
LAMA5 interacts with TOP3B (BioGRID) [PMID 35748872]; TRIM25 (BioGRID) [PMID 29117863]; TRIM67 (BioGRID) [PMID 36215168]; UBC (BioGRID) [PMID 28190767]; USP4 (BioGRID) [PMID 23022198]; WDR76 (BioGRID) [PMID 31353912]; ZNF444 (BioGRID) [PMID 33961781]; ZRANB1 (BioGRID) [PMID 35944360].
LAMA5 is in a complex with ITGA6 (CORUM) [PMID 7556090, 10671376]; ITGB4 (CORUM) [PMID 7556090, 10671376]; LAMB1 (IntAct/CORUM) [PMID 10671376, 14681455, 17453709]; LAMB2 (IntAct/CORUM) [PMID 10671376, 14681455, 17453709]; LAMC1 (IntAct/CORUM) [PMID 10671376, 14681455, 17453709]; LAMC2 (IntAct) [PMID 14681455, 17453709]; LAMC3 (IntAct) [PMID 14681455, 17453709].